ZNF460 (zinc finger protein 460)
Homo sapiens, TransmiR v3, ChIP-seq

Level 1: binding at a predicted promoter (93):
hsa-mir-11401, hsa-mir-12136, hsa-mir-1225, hsa-mir-1226, hsa-mir-1229, hsa-mir-1249, hsa-mir-1285-2, hsa-mir-1288, hsa-mir-1289-1, hsa-mir-129-2, hsa-mir-1291, hsa-mir-1302-10, hsa-mir-1302-3, hsa-mir-1307, hsa-mir-1538, hsa-mir-15a, hsa-mir-16-1, hsa-mir-1914, hsa-mir-1976, hsa-mir-21, hsa-mir-3160-1, hsa-mir-3173, hsa-mir-3178, hsa-mir-3180-5, hsa-mir-3189,
hsa-mir-320a, hsa-mir-320b-2, hsa-mir-328, hsa-mir-330, hsa-mir-339, hsa-mir-3613, hsa-mir-3615, hsa-mir-3620, hsa-mir-3928, hsa-mir-3941, hsa-mir-4252, hsa-mir-4309, hsa-mir-4315-1, hsa-mir-4498, hsa-mir-4516, hsa-mir-4517, hsa-mir-4521, hsa-mir-4633, hsa-mir-4651, hsa-mir-4691, hsa-mir-4703, hsa-mir-4707, hsa-mir-4722, hsa-mir-4726, hsa-mir-4728,
hsa-mir-4733, hsa-mir-4746, hsa-mir-4753, hsa-mir-4755, hsa-mir-4786, hsa-mir-4793, hsa-mir-4796, hsa-mir-4999, hsa-mir-5088, hsa-mir-544b, hsa-mir-549a, hsa-mir-5591, hsa-mir-562, hsa-mir-568, hsa-mir-589, hsa-mir-6076, hsa-mir-6080, hsa-mir-619, hsa-mir-621, hsa-mir-623, hsa-mir-624, hsa-mir-628, hsa-mir-647, hsa-mir-6501, hsa-mir-6511b-1,
hsa-mir-6513, hsa-mir-659, hsa-mir-670, hsa-mir-671, hsa-mir-6715a, hsa-mir-6729, hsa-mir-6740, hsa-mir-6772, hsa-mir-6825, hsa-mir-6859-2, hsa-mir-7-3, hsa-mir-7109, hsa-mir-7113, hsa-mir-765, hsa-mir-7976, hsa-mir-8076, hsa-mir-885, hsa-mir-943

Level 2: binding at a promoter supported by high-throughput data (28):
- hsa-mir-941-5
- hsa-mir-3680-1
- hsa-mir-1303
- hsa-mir-5009
- hsa-mir-6759
- hsa-mir-4744
- hsa-mir-4448
- hsa-mir-941-3
- hsa-mir-4315-2
- hsa-mir-941-1
- hsa-mir-4721
- hsa-mir-7108
- hsa-mir-6804
- hsa-mir-609
- hsa-mir-3115
- hsa-mir-6802
- hsa-mir-941-2
- hsa-mir-6803
- hsa-mir-5094
- hsa-mir-6781
- hsa-mir-5001
- hsa-mir-4639
- hsa-mir-499a
- hsa-mir-941-4
- hsa-mir-6859-3
- hsa-mir-658
- hsa-mir-6866
- hsa-mir-762
